Organism: Homo sapiens
Source: Harmonizome dataset DISEASES Text-mining Gene-Disease Association Evidence Scores
Set type: disease
Association: gene-disease associations from automated text-mining of biomedical literature
Measurement: association by text-mining

Genes (254):
SERPINF2 MCM8 SMARCA4 SMARCA2 IL1B MMP8 GIN1 MMP1 ANTXR2 TIMP1 LPO CD4 CD79A ELANE LYZ LTF CCN2 IL1A GPI DEDD FN1 TGFB1 KCNK6 OPRPN GUSB
MPO PDGFB CST4 HSPB7 ALPG ALPP ALPL UTP3 CD68 IL6 JMJD6 FAM20A MMP13 MMP9 MMP2 CRP TNF CDYL PCNA PLG MMP3 GOT1 CTSB CTSG GOT2
CLNK AMELY OAZ1 SOS1 ENO2 AMELX IMPA1 OSM SERPINA1 SERPINB2 CAMP CD19 TNFRSF11B NT5M TIMP2 MMP14 DCN RIN2 ACP3 AGRN ALB BGN CMA1 TLR4 IL18
FGF2 CST3 ICAM1 SPAG5 IL4 CTSL SDC4 SEMG1 SLPI CXCL8 SNRPD2 SLC71A1 OAT AZU1 TLR2 HSPD1 MCF2 FMOD MMP10 COPB1 CABIN1 CTSK DNAJC5 DEFB1 OR5K1
FURIN TIA1 S100A9 DNPH1 IK ENAM DEFB4A PTGIR IL11 NLRP2 ERCC8 NCAM1 NOVA2 USB1 SLC2A10 FGF7 ADGRB1 GP2 SLC37A4 CYP2C9 CSHL1 CMC1 CTSS PIK3CG FBXO2
SLC20A2 PTGS2 TBX22 TNC CMAS CTPS1 B3GAT1 BAG6 BSG TSPAN7 ABCC9 NOTCH1 CA8 AMY1C PRSS21 AMY1A AMY1B TMBIM6 GPX3 CD34 CTSC PLCB1 HBA1 AMBN CD83
TNFSF11 ANTXR1 F8 PPAN ITGA2 CTSD HBA2 MMP26 NPB FLNA NGFR ERCC6 MANBA ITGAM SELL VCAN ZBTB48 SMAD3 PLAT GPANK1 CCL2 ITGAL WASF3 LOX PTGES
HRAS ENO3 CTRL LAP3 HAVCR1 ITGA5 CD7 MIB1 CLEC2A NFAT5 CFB GLA MUL1 KLK4 IDUA CILK1 FLCN TLR1 ITM2B SLC17A5 INHA CA1 TBX1 GDF5 GFAP
MSLN TNFRSF1A COL3A1 RALA SMAD7 TGM2 ABCB1 THBS2 AR MED12 AREG COL1A1 TIMP3 ODC1 TNFSF13B TIMP4 CSF3 MPZ ALLC VWF TGFB2 ADAM8 LMNA MED28 F2R
PLCG1 TNFRSF1B DOCK8 CD1D SLC2A1 TMPO S100A8 KRT10 MMP7 CCNB1 FUT4 COL1A2 VCAM1 TP53 IGFBP5 MAP3K5 CD33 ADAMTS2 RTN4R SELE INS THPO PITX1 S100A2 SAT1
KLK11 NPTXR ABO HEXD

Gene list: gingival disease
